# decreased DNA replication

Organism: Mus musculus
Source: Mouse Genome Informatics, Mammalian Phenotype annotations of single-gene genotypes

any anomaly in the chemical reactions and pathways resulting a decrease in new strands of DNA being synthesized

Genes whose perturbation gives this phenotype (7):
- Rtel1 (regulator of telomere elongation helicase 1): Rtel1<tm2.1Hdin>/Rtel1<tm2.1Hdin> PMID:24115439
- Pura (purine rich element binding protein A): Pura<tm1Kkh>/Pura<tm1Kkh> PMID:12972605; Pura<tm1Kkh>/Pura<+> PMID:12972605
- Gins3 (GINS complex subunit 3): Gins3<em1Pcamp>/Gins3<em1Pcamp> PMID:35603789
- Rel (Rel proto-oncogene, NFKB subunit): Rel<tm1Hcl>/Rel<tm1Hcl> PMID:9862367
- Fen1 (flap structure specific endonuclease 1): Fen1<tm1Klng>/Fen1<tm1Klng> PMID:12861020
- Paxip1 (PAX interacting (with transcription-activation domain) protein 1): Paxip1<tm1Gdr>/Paxip1<tm1Gdr> PMID:12588986
- Mcm3 (minichromosome maintenance complex component 3): Mcm3<tm1.1Geno>/Mcm3<tm1.1Geno> PMID:26456157

Identifier: MP:0021086
Synonyms: reduced DNA replication
Parent terms: is a abnormal DNA replication
